Organism: Homo sapiens
Source: Harmonizome dataset PFOCR Pathway Figure Associations 2024
Set type: pathway
Association: protein-pathway associations extracted from figures in published literature
Measurement: association by literature curation

Genes (7):
FIS1, MFF, NRF1, OPA1, POC1A, SIRT1, TH

Gene set: PMC10565453__F2
Organelle-level mechanisms of mitochondrial quality control (Pathway Figure Optical Character Recognition, )
Study: PMC10565453
Link: https://pfocr.wikipathways.org/figures/PMC10565453__F2.html
